Gene set: TXNRD1
Species: Homo sapiens
Database: Harmonizome dataset Pathway Commons Protein-Protein Interactions
Description: thioredoxin reductase 1. This gene encodes a member of the family of pyridine nucleotide oxidoreductases. This protein reduces thioredoxins as well as other substrates, and plays a role in selenium metabolism and protection against oxidative stress. The functional enzyme is thought to be a homodimer which uses FAD as a cofactor. Each subunit contains a selenocysteine (Sec) residue which is required for catalytic activity. The selenocysteine is encoded by the UGA codon that normally signals translation termination. The 3' UTR of selenocysteine-containing genes have a common stem-loop structure, the sec insertion sequence (SECIS), that is necessary for the recognition of UGA as a Sec codon rather than as a stop signal. Alternative splicing results in several transcript variants encoding the same or different isoforms. [provided by RefSeq, Jul 2008] (NCBI Entrez Gene Database, 7296)
Link: http://www.ncbi.nlm.nih.gov/gene/7296
Set type: interacting protein
Association: protein-protein associations from low-throughput or high-throughput protein-protein interaction data
Measurement: association by data aggregation

Genes (39):
- TXNDC17 (thioredoxin domain containing 17)
- ESR2 (estrogen receptor 2)
- CRYZ (crystallin zeta)
- THRA (thyroid hormone receptor alpha)
- PPP1R16A (protein phosphatase 1 regulatory subunit 16A)
- FOXO1 (forkhead box O1)
- TNPO1 (transportin 1)
- APEX1 (apurinic/apyrimidinic endodeoxyribonuclease 1)
- DMRTC2 (DMRT like family C2)
- SUMO2 (small ubiquitin like modifier 2)
- ELAVL1 (ELAV like RNA binding protein 1)
- HNF4A (hepatocyte nuclear factor 4 alpha)
- SF3B3 (splicing factor 3b subunit 3)
- ISG15 (ISG15 ubiquitin like modifier)
- TUBA4A (tubulin alpha 4a)
- GLRX2 (glutaredoxin 2)
- TXN (thioredoxin)
- SEM1 (SEM1 26S proteasome subunit)
- IPO5 (importin 5)
- DYNC1LI1 (dynein cytoplasmic 1 light intermediate chain 1)
- TAF1 (TATA-box binding protein associated factor 1)
- UBC (ubiquitin C)
- NAE1 (NEDD8 activating enzyme E1 subunit 1)
- CAV1 (caveolin 1)
- HSPA5 (heat shock protein family A (Hsp70) member 5)
- NCOA2 (nuclear receptor coactivator 2)
- ESR1 (estrogen receptor 1)
- TPD52L2 (TPD52 like 2)
- HERC5 (HECT and RLD domain containing E3 ubiquitin protein ligase 5)
- TUBA1C (tubulin alpha 1c)
- TUBB (tubulin beta class I)
- UBXN1 (UBX domain protein 1)
- PLS3 (plastin 3)
- POU2F1 (POU class 2 homeobox 1)
- OLA1 (Obg like ATPase 1)
- TP53 (tumor protein p53)
- POU2F2 (POU class 2 homeobox 2)
- PAPSS2 (3'-phosphoadenosine 5'-phosphosulfate synthase 2)
- TXNIP (thioredoxin interacting protein)
